Organism: Mus musculus
Source: miEAA, GO Annotations indirect mature

microRNAs (4):
mmu-miR-155-5p, mmu-miR-124-3p, mmu-miR-133a-3p, mmu-miR-31-5p

microRNA set: beta selection (GO:0043366)
